PPTC7
Homo sapiens, Enrichr library BioPlex 2017

Set type: proteins that physically interact with the named protein or belong to its complex
Resource: http://bioplex.hms.harvard.edu/

Genes (14):
LAMP2, LPAR4, HSDL1, AIFM1, UBB, CD70, TRMT61B, RTN4IP1, TRMT2B, ASF1B, ASF1A, FAM174A, DBT, BNIP3
